# Base Excision Repair

Organism: Rattus norvegicus
Source: Reactome, Enrichment Map gene sets
Note: members projected from human orthologs

Genes (61):
Rfc3, Pnkp, Pcna, Smug1, Pot1, Pold4, Fen1, H2ac4, Hist1h2bq, Tinf2, Mpg, Terf1, Neil2, Rfc5, Rfc1, Xrcc1, ENSRNOG00000066901, Rpa3, Pold2, Neil1, Rpa2, Pole2, Adprs, Parp2, H2ac10,
Ung, ENSRNOG00000062927, H2ac18, Parp1, Apex1, Hist1h2bc, Pole3, Terf2, H2aj, Lig3, Rfc2, Pole, Pold1, H2az2, Rpa1, Terf2ip, Pold3, Polb, Rfc4, Neil3, H4c1, H2ax, Acd, Mbd4, Nthl1,
Ogg1, Hist1h2bo, Tdg, H2bc12, H2bc27, H2bc1, Lig1, Mutyh, Pole4, Parg, H2ab2

Identifier: 10183963
